Organism: Homo sapiens
Source: Enrichr library PFOCR Pathways 2023
Set type: genes read from a pathway figure of a published paper
Resource: https://pfocr.wikipathways.org/

Genes (10):
ACTG1, AHCY, ALB, ALDH2, BHMT, GLUD1, GSTM1, GSTM5, SELENBP1, SELENBP2

Gene set: PMC5096382 F4
Study: PMC5096382
